Waardenburg Syndrome Type 2
Homo sapiens, Rat Genome Database disease ontology annotations

Identifier: DOID:9002843
Synonyms: WS2
Parent terms: is a Waardenburg syndrome
Child terms with annotated genes: Waardenburg syndrome type 2A (1); Waardenburg syndrome type 2E (2); Waardenburg Syndrome Type 2F (2)
Evidence codes: IAGP association of genotype and phenotype

Genes annotated directly (2):
- MITF (melanocyte inducing transcription factor): IAGP from ClinVar PMID:15284851; IAGP from ClinVar PMID:17576681; IAGP from ClinVar PMID:25741868; 1 more
- NRL (neural retina leucine zipper): IAGP from ClinVar PMID:25741868

Further genes annotated to more specific terms (3):
KITLG MTFMT SOX10
